cellular cation homeostasis
Homo sapiens, miEAA, miRPathDB GO Biological process mature

microRNAs (11):
hsa-miR-126-3p, hsa-miR-4670-5p, hsa-miR-1-3p, hsa-miR-451a, hsa-miR-302a-5p, hsa-miR-130a-3p, hsa-miR-196b-5p, hsa-miR-206, hsa-miR-448, hsa-miR-494-3p, hsa-miR-9-5p
